# Stem cell, Liver, Liver Cancer

Organism: Mus musculus
Source: CellMarker 2.0
Tissue: Liver
Condition: Liver Cancer

Marker genes (2):
- Lgr5 (leucine rich repeat containing G protein coupled receptor 5): experiment (PMID 32327656)
- Prom1 (prominin 1): reported as CD133; review (PMID 32754274)

Cell Ontology: CL:0000034
Papers: LGR5 marks targetable tumor-initiating cells in mouse liver cancer. Nature communications 2020 (PMID 32327656) | Stem cell programs in cancer initiation, progression, and therapy resistance. Theranostics 2020 (PMID 32754274)
